Organism: Homo sapiens
Source: GenCC gene-disease validity submissions

Genes (1):
- NEK1 (NIMA related kinase 1): definitive (autosomal dominant, ClinGen) PMID:25700176 PMID:26945885; moderate (autosomal dominant, Genomics England PanelApp); strong (autosomal dominant, Labcorp Genetics (formerly Invitae)) PMID:25700176 PMID:26945885; strong (autosomal dominant, PanelApp Australia) PMID:21211617 PMID:22499340

Disease: amyotrophic lateral sclerosis, susceptibility to, 24
Identifier: MONDO:0054750
